Organism: Caenorhabditis elegans
Source: WormBase anatomy annotations

Genes expressed here (14):
- ncam-1 (NCAM (neural cell adhesion molecule) homolog): WBPaper00033047
- dop-2 (Dopamine receptor 2): WBPaper00060815 | enriched, WBPaper00065841
- let-2 (Collagen alpha-2(IV) chain): WBPaper00002813
- fbl-1 (Fibulin-1): WBPaper00026765 | enriched, WBPaper00065841
- plc-1 (1-phosphatidylinositol 4,5-bisphosphate phosphodiesterase epsilon-1;Phosphoinositide phospholipase C): enriched, WBPaper00061340; WBPaper00065841
- emb-9 (Collagen alpha-1(IV) chain): WBPaper00002813
- egl-6 (G-protein coupled receptors family 1 profile domain-containing protein): WBPaper00032201 | enriched, WBPaper00065841
- nep-2 (Neprilysin-2): WBPaper00037677 | enriched, WBPaper00065841
- add-1 (Adducin-related protein 1;Class II aldolase/adducin N-terminal domain-containing protein): WBPaper00040733 | enriched, WBPaper00065841
- dig-1 (Mesocentin): WBPaper00028377 | enriched, WBPaper00061340
- snf-11 (Transporter): WBPaper00050266
- lgc-55 (Ligand-Gated ion Channel): WBPaper00034683
- mig-6 (Papilin): WBPaper00033006 | enriched, WBPaper00061340
- unc-46 (Lysosome-associated membrane glycoprotein 5): WBPaper00050266

Genes expressed here: enriched, WBPaper00061340 (297):
hyl-2, ptrn-1, unc-30, R13D11.4, irld-34, T10B11.8, sfrp-1, hnd-1, eat-20, K06B9.6, D2045.7, knl-2, T05H10.4, pqn-75, exc-9, let-381, ttyh-1, atf-6, nid-1, tgn-38, flp-25, cpd-2, sup-12, ncl-1, ptp-3,
hil-7, C44B12.3, srr-3, C40A11.4, H01G02.3, spd-2, C46F2.1, hil-2, C36A4.11, W04H10.5, tag-275, fbxl-2, cogc-8, F58F12.3, aqp-2, knl-1, T10E9.1, F41G4.8, idpa-2, sms-1, K04H4.5, Y59C2A.1, fox-1, C40A11.6, C08B11.9,
Y73F4A.2, elt-6, xbp-1, C01A2.1, nssp-57, fbxb-88, inx-3, tbx-2, T09B4.5, C56G2.5, ZC8.6, str-94, F56A8.5, zig-10, F13E9.11, egal-1, tbck-1, F32E10.8, C17H12.5, M03E7.1, ckb-2, dep-1, swsn-7, ced-8, ZC449.4,
Y73F4A.1, Y41D4A.4, plr-1, nte-2, C44B12.9, T10E9.2, C05G5.5, Y73F8A.26, ZK177.11, T14B4.9, C03A3.1, R03E9.2, T27A1.2, best-19, hlh-2, F35B3.7, C50F2.7, F28H7.2, flp-10, calu-1, lido-9, tmed-13, C26B2.8, F30F8.10, ify-1,
fkh-7, tth-1, trx-4, lam-1, Y54G9A.9, ttr-21, lgc-25, T22B7.7, mdt-30, air-2, F28F9.2, W09H1.4, sqv-5, cpf-1, W03G11.2, air-1, fbxb-16, C55A1.6, erh-2, smp-2, T25G12.11, F19B10.10, spig-12, C27A7.5, F39B2.3,
nssp-35, C56C10.9, egl-44, dve-1, M03E7.2, rfc-3, lido-6, F31D5.6, attf-4, fbxa-41, his-24, srh-271, mnp-1, hda-2, sodh-2, set-30, F26A1.7, hil-3, rig-6, C36A4.10, hmg-1.2, abts-1, Y46G5A.8, fubl-1, C05D9.3,
inos-1, nssp-84, smp-1, sbp-1, F52D2.7, lido-12, F13D12.10, syd-9, pif-1, lido-8, K02D3.1, E02H4.4, W04A8.1, F40H3.3, mcp-1, cpi-2, cav-1, ins-18, srx-76, M02B1.3, lgc-11, T02G6.4, hst-3.1, F36D4.5, madf-8,
Y7A5A.8, K05C4.3, rhgf-1, del-4, sas-5, M03D4.4, W04H10.2, zig-8, maph-1.3, zag-1, tag-272, nex-2, rsa-2, tbx-7, mix-1, tor-1, fbxb-15, adh-1, gei-18, fkb-5, glb-32, htz-1, pold-2, cdl-1, C09G4.4,
gcna-1, T28B8.1, fkh-2, lido-11, Y45G5AM.7, lido-10, cye-1, nxt-1, pll-1, miz-1, marc-4, ZK380.5, rfc-1, Y75B8A.18, epc-1, acs-12, crh-2, srh-113, uev-1, T26C12.3, ugt-24, gly-18, hinf-1, VC27A7L.1, C55B6.7,
Y116A8C.3, chdp-1, Y54H5A.2, epic-1, F17C11.4, hrpa-1, gly-20, gldi-4, C05D12.7, ras-1, polk-1, klp-19, srgp-1, T07F12.4, lgc-13, cyd-1, F54E7.9, fbxc-51, zyg-1, W02B3.4, F30F8.9, set-1, lam-3, efl-3, hot-5,
dhhc-1, ndc-80, sac-2, C50F4.6, eva-1, dnbp-1, egl-18, M176.5, adm-2, ccg-1, zen-4, Y42H9B.3, F26B1.1, rba-1, nep-21, div-1, acl-12, ZC449.5, C44C10.7, pacs-1, sax-7, kbp-2, Y69A2AR.28, M106.8, magi-1,
Y66D12A.13, D1022.4, tol-1, cgef-1, fan-1, W04H10.1, kal-1, Y54F10BM.12, F47B8.2, F11D5.5, hil-5, pnk-1, gcy-22, C53D5.1, F40A3.4, mig-10, cope-1, orai-1, F19B10.1, sld-2, phf-10, let-607

Genes expressed here: enriched, WBPaper00065841 (194):
gogo-1, srsy-2, efn-2, sad-1, glb-23, rif-1.2, sol-2, ZK470.1, F59B8.1, gly-12, glb-33, F58H1.7, nlr-1, sphr-1, nlp-51, C50D2.6, unc-3, fut-1, hst-3.2, R02E12.12, Y116F11B.7, R10E11.5, rab-37, Y67H2A.9, glb-20,
lect-2, sqt-3, lgc-49, shk-1, Y22D7AR.12, egl-23, T20F7.5, B0198.3, C34B4.3, T19E7.6, ncs-6, flp-18, acc-4, flp-22, tmc-1, ceh-14, npr-25, nlp-35, acr-14, bus-6, deg-1, Y34B4A.10, Y76B12C.9, npr-22, des-2,
nhr-95, Y50D4B.1, dpy-7, F08G5.19, R02E12.4, nlp-71, acr-5, pdfr-1, oig-5, Y54G2A.16, inx-19, dbt-1, efn-4, lron-3, W02H3.3, frpr-17, shw-1, mab-9, neto-1, itm-2, R05G9.5, ctbp-1, C47E8.3, nssp-64, deg-3,
lim-7, Y41G9A.6, K08C7.1, T05C1.2, M7.12, gar-2, daf-12, nssp-79, Y6B3B.7, R107.2, pdf-1, fmi-1, atic-1, nob-1, flp-9, acs-24, lgc-58, sul-3, ZK593.9, tkr-1, gon-1, mod-1, glam-2, srh-171, hot-1,
glb-3, rnp-9, nssp-86, C17H11.1, glb-19, klp-4, mom-1, Y40B10A.9, tig-2, vab-1, cha-1, sem-4, twk-40, acy-4, Y18H1A.18, lron-5, nlp-12, T24D5.2, rpy-1, sfxn-1.5, K01A2.3, T05C12.11, col-153, F31B12.3, glb-6,
npr-30, kin-32, Y77E11A.16, tba-8, npr-19, ser-1, lgc-4, cla-1, C13E3.1, gpc-1, nlp-15, fbxa-6, ceh-9, twk-49, W07A12.8, nssp-18, linc-104, hpo-30, F10E9.10, W05E10.5, F19H6.5, del-1, dyc-1, nlp-1, npr-13,
dop-3, npr-28, glr-2, exp-2, asic-1, F18E9.1, daf-37, K07C11.7, madf-5, Y116F11B.10, C09E7.10, F22F4.4, C10A4.3, T19C3.3, rrc-1, T01A4.9, F40G12.6, C25H3.20, stg-2, hbl-1, flp-7, glb-16, F57C9.6, nssp-2, F34D10.4,
qui-1, ptrg-1, F49F1.14, flp-27, igcm-2, dop-1, T05C12.1, frpr-4, egl-36, nlp-8, F35H12.1, kvs-5, twk-10, arrd-6, F29B9.5, npr-3, ptb-1, lst-5, ser-4

Structure: GLRDL
Set of six cells that form a thin cylindrical sheet between pharynx and ring neuropile; no chemical synapses, but gap junctions with muscle arms and RME motor neurons
Identifier: WBbt:0004786
Parent terms: is a GLR
